Set: PMC7075969-42003 2020 833 MOESM10 ESM.xlsx-Up-regulated Signature Probes-Unnamed 4
Species: Homo sapiens
Database: Enrichr library Rummagene signatures
Study: PMC7075969
Set type: gene sets mined from supplementary tables of open-access papers
Resource: https://rummagene.com/

Labelled up (307):
ACAN ACSL5 ADCYAP1 ADGRE2 ADGRE5 ADM ADRA1B AGT AHNAK AMIGO2 ANXA4 ARC ARHGAP29 ARPIN ASIC4 ATG101 ATMIN ATP7B B2M BCAM BCAP29 BCAS1 BCL7B BDNF BGN
BMP4 BRINP1 BTD BTG3 C1QA C1QB CACNG3 CACNG5 CALY CAP2 CAPG CASP6 CAV1 CBR4 CCDC134 CCDC181 CCDC86 CCKBR CCS CD34 CD68 CD82 CD93 CDH18 CDKN1C
CEBPB CHN1 CIB2 CIDEA CITED1 CLN3 CNN2 CNPY4 COCH COL2A1 COL6A1 COL6A2 COPZ2 CPQ CRADD CRHBP CRYAB CRYL1 CTSZ CYB5R1 CYB5R2 CYBA DCN DKK3 DSP
DUSP4 DYNC2LI1 EBP ECEL1 EGR3 EGR4 EHD4 EMID1 EML3 ENO1 ERICH1 EXOSC5 EXOSC7 FA2H FAH FAHD2A FAHD2B FAIM2 FAM107A FAM114A1 FAM163A FCGRT FGF9 FGL2 FHL2
FRZB FXYD1 GABRA2 GABRD GCK GCNT2 GEM GFOD1 GMDS GNG11 GPNMB GPR25 GPR3 GPR37L1 GPR6 GPX3 GPX7 GREM2 GRK4 GRM2 GRM8 GSN GSTCD GSTM4 GUSB
HDAC9 HEBP2 HEXB HPCA HSD11B1 HSD17B11 HSPA2 ID1 IFI27 IFI27L1 IFI27L2 IFIT3 IFITM2 IFITM3 IL17RC IL1RAPL1 INF2 ITIH3 ITPKA KCNB2 KCNF1 KCNG2 KCNJ2 KCNJ9 KCNN1
KCNV1 LAMC2 LCAT LDB3 LGALS3 LMF1 LRRTM4 MAN2B2 MANSC1 MAOB MAPK12 MCUR1 MED21 MIA MID1 MIF MMP11 MPHOSPH6 MR1 MSRB2 MYDGF MYLK MYRF N4BP3 NAGLU
NAGPA NANS NEFM NELL1 NNT NOD1 NPTX2 NR4A1 NR4A2 NRIP2 NRN1 NTS NXPH3 NXPH4 OPN3 OSGEPL1 OXLD1 P2RX3 P2RX6 P2RY1 P2RY2 PARVB PCBD1 PCP4 PCSK1
PDCD5 PDE8B PDGFD PDYN PECR PKP2 PLCL1 PLEKHA2 PLIN2 PLS1 PLS3 PLXDC1 PLXNB3 PMEPA1 PNRC1 POLL POLR1F PRDM7 PRDM9 PRELP PREX2 PROX1 PRR13 PRRG3 PRUNE2
PSMA5 PSMB10 PSMB3 PTGES PTGS2 PTH1R PTTG1 PTTG2 PTTG3P RAMP1 RAMP2 RAMP3 RASGRP1 RASL11B RBP1 RBP4 RCN3 RELB RENBP RET RETSAT RGS10 RGS13 RNF128 RNF13
RPLP2 RPP30 RPP40 RRAS RREB1 RWDD2A S100A10 S100B SCARA3 SEMA3E SERPINF1 SLC14A1 SLC17A5 SLC18A2 SLC27A2 SLC30A3 SLC35G2 SLC9A2 SRD5A3 ST3GAL5 STOM SUGCT SYNGR2 SYT12 TACR3
TAGLN2 TAPBPL TBC1D8B TEX15 TFPI TFPT TGFB1I1 TGFBR2 TGIF1 THEM6 TLR3 TM2D1 TMEM126B TMEM184C TMEM63A TPD52L1 TPMT TRADD TRIM66 TRMT2B TRPC6 TSGA10 TTC38 TXNIP UEVLD
VGF VIP VWA1 XKR8 YIPF1 YIPF4 ZIC1
